Organism: Homo sapiens
Source: Harmonizome dataset Pathway Commons Protein-Protein Interactions
Set type: interacting protein
Association: protein-protein associations from low-throughput or high-throughput protein-protein interaction data
Measurement: association by data aggregation

Genes (69):
AASDHPPT, ALG13, AMOT, ATXN7L2, ATXN7L3, ATXN7L3B, CCDC138, CEP72, CEP85, CNOT1, CNOT10, CNTROB, CPEB4, DEDD, EIF4ENIF1, ENY2, FUBP3, GLI1, GLI2, GLI3, GLMN, HDAC6, HELZ, IGF2BP2, KAT2A,
KIAA0753, KIFBP, KIRREL1, KLHL23, LATS2, MIA3, NYNRIN, OFD1, PATJ, PCM1, PIBF1, PKP4, POFUT2, PREPL, PTPN14, PUM1, SAV1, SEC16A, SGF29, SIRT1, SND1, SNTB1, SNTB2, STK3, STK4,
SUFU, SUPT20H, SUPT3H, SUPT7L, TADA1, TADA2B, TADA3, TAF5L, TAF6L, TAF9, TNRC6A, TNRC6B, TRRAP, TUBGCP2, UBC, UNK, USP22, USP27X, UTRN

Set: KIF7
kinesin family member 7. This gene encodes a cilia-associated protein belonging to the kinesin family. This protein plays a role in the sonic hedgehog (SHH) signaling pathway through the regulation of GLI transcription factors. It functions as a negative regulator of the SHH pathway by preventing inappropriate activation of GLI2 in the absence of ligand, and as a positive regulator by preventing the processing of GLI3 into its repressor form. Mutations in this gene have been associated with various ciliopathies. [provided by RefSeq, Oct 2011] (NCBI Entrez Gene Database, 374654)
Link: http://www.ncbi.nlm.nih.gov/gene/374654
